Gene set: PMC3348545-NIHMS263168-supplement-3.pdf-208-MLXIPL MLXIPL
Species: Homo sapiens
Database: Enrichr library Rummagene transcription factors
Study: PMC3348545
Set type: gene sets mined from supplementary tables of open-access papers
Resource: https://rummagene.com/

Genes (40):
STYXL1 CCL24 CCL26 ZP3 MLXIPL HIP1 POM121C POM121B NCF1B BUD23 RCC1L TMEM270 TMEM120A POM121 RFC2 DNAJC30 NCF1 GTF2I GTF2IRD2 METTL27 CLIP2 CLDN3 ABHD11 POR YWHAG
CLDN4 VPS37D RHBDD2 EIF4H GTF2IRD2B ELN GTF2IRD1 MDH2 NCF1C LAT2 LIMK1 TRIM50 SSC4D STX1A HSPB1
